JARID2 (jumonji and AT-rich interaction domain containing 2)
Homo sapiens, TransmiR v3, ChIP-seq

Level 1: binding at a predicted promoter (150):
hsa-let-7a-3, hsa-let-7b, hsa-mir-10396a, hsa-mir-10396b, hsa-mir-10401, hsa-mir-10a, hsa-mir-11181, hsa-mir-12116, hsa-mir-12136, hsa-mir-1231, hsa-mir-124-2, hsa-mir-1262, hsa-mir-1264, hsa-mir-128-2, hsa-mir-1294, hsa-mir-1298, hsa-mir-137, hsa-mir-1469, hsa-mir-153-1, hsa-mir-181c, hsa-mir-181d, hsa-mir-185, hsa-mir-1910, hsa-mir-1911, hsa-mir-1912,
hsa-mir-196b, hsa-mir-203b, hsa-mir-212, hsa-mir-219b, hsa-mir-2681, hsa-mir-2682, hsa-mir-26b, hsa-mir-3085, hsa-mir-31, hsa-mir-3117, hsa-mir-3155a, hsa-mir-3183, hsa-mir-3185, hsa-mir-3194, hsa-mir-346, hsa-mir-34a, hsa-mir-3616, hsa-mir-3619, hsa-mir-3648-1, hsa-mir-3648-2, hsa-mir-3659, hsa-mir-3666, hsa-mir-383, hsa-mir-3914-2, hsa-mir-3921,
hsa-mir-3927, hsa-mir-422a, hsa-mir-424, hsa-mir-4274, hsa-mir-4281, hsa-mir-4292, hsa-mir-4297, hsa-mir-4304, hsa-mir-4308, hsa-mir-4317, hsa-mir-4428, hsa-mir-4446, hsa-mir-4464, hsa-mir-4473, hsa-mir-4474, hsa-mir-4477a, hsa-mir-4477b, hsa-mir-448, hsa-mir-4486, hsa-mir-4488, hsa-mir-4501, hsa-mir-4520-2, hsa-mir-455, hsa-mir-4637, hsa-mir-4681,
hsa-mir-4684, hsa-mir-4688, hsa-mir-4705, hsa-mir-4726, hsa-mir-4734, hsa-mir-4737, hsa-mir-4740, hsa-mir-4763, hsa-mir-4783, hsa-mir-4793, hsa-mir-4794, hsa-mir-4798, hsa-mir-4799, hsa-mir-4801, hsa-mir-486-1, hsa-mir-490, hsa-mir-5002, hsa-mir-503, hsa-mir-504, hsa-mir-5191, hsa-mir-548ax, hsa-mir-548b, hsa-mir-548f-1, hsa-mir-548f-2, hsa-mir-548h-3,
hsa-mir-5579, hsa-mir-5584, hsa-mir-5680, hsa-mir-569, hsa-mir-5690, hsa-mir-582, hsa-mir-592, hsa-mir-603, hsa-mir-606, hsa-mir-6080, hsa-mir-6083, hsa-mir-613, hsa-mir-634, hsa-mir-648, hsa-mir-6716, hsa-mir-6720, hsa-mir-6724-1, hsa-mir-6724-2, hsa-mir-6724-3, hsa-mir-6724-4, hsa-mir-6759, hsa-mir-6765, hsa-mir-6788, hsa-mir-6813, hsa-mir-6814,
hsa-mir-6828, hsa-mir-6860, hsa-mir-6891, hsa-mir-7-3, hsa-mir-708, hsa-mir-7156, hsa-mir-764, hsa-mir-7853, hsa-mir-7973-2, hsa-mir-8065, hsa-mir-8077, hsa-mir-8078, hsa-mir-8089, hsa-mir-8485, hsa-mir-9-1, hsa-mir-9-2, hsa-mir-9-3, hsa-mir-921, hsa-mir-922, hsa-mir-95, hsa-mir-9718, hsa-mir-9851, hsa-mir-9903, hsa-mir-9983, hsa-mir-9986

Level 2: binding at a promoter supported by high-throughput data (99):
- hsa-mir-375
- hsa-mir-4520-1
- hsa-mir-4671
- hsa-mir-6787
- hsa-mir-3200
- hsa-mir-4320
- hsa-mir-155
- hsa-mir-653
- hsa-mir-663a
- hsa-mir-10b
- hsa-mir-1224
- hsa-mir-578
- hsa-mir-5691
- hsa-mir-3692
- hsa-mir-575
- hsa-mir-483
- hsa-mir-5586
- hsa-mir-4526
- hsa-mir-138-1
- hsa-mir-219a-2
- hsa-mir-203a
- hsa-mir-548ao
- hsa-mir-4528
- hsa-mir-3131
- hsa-mir-196a-2
- hsa-mir-7704
- hsa-mir-1233-1
- hsa-mir-6500
- hsa-mir-4439
- hsa-mir-7843
- hsa-mir-1289-2
- hsa-mir-1273g
- hsa-mir-129-2
- hsa-mir-23c
- hsa-mir-3605
- hsa-mir-5190
- hsa-mir-1247
- hsa-mir-615
- hsa-mir-4476
- hsa-mir-4644
- hsa-mir-1182
- hsa-mir-7855
- hsa-mir-548as
- hsa-mir-1179
- hsa-mir-7844
- hsa-mir-4254
- hsa-mir-4634
- hsa-mir-1237
- hsa-mir-548h-1
- hsa-mir-3920
- hsa-mir-489
- hsa-mir-7157
- hsa-mir-4485
- hsa-mir-3936
- hsa-mir-488
- hsa-mir-147b
- hsa-mir-196a-1
- hsa-mir-1915
- hsa-mir-4251
- hsa-mir-4696
- hsa-mir-605
- hsa-mir-550a-3
- hsa-mir-4323
- hsa-mir-7-2
- hsa-mir-449a
- hsa-mir-8057
- hsa-mir-124-3
- hsa-mir-5095
- hsa-mir-6888
- hsa-mir-4499
- hsa-mir-8058
- hsa-mir-4540
- hsa-mir-1233-2
- hsa-mir-449b
- hsa-mir-6774
- hsa-mir-6502
- hsa-mir-4421
- hsa-mir-1258
- hsa-mir-3182
- hsa-mir-6086
- hsa-mir-3151
- hsa-mir-4701
- hsa-mir-1273f
- hsa-mir-3167
- hsa-mir-6756
- hsa-mir-1273a
- hsa-mir-6811
- hsa-mir-139
- hsa-mir-129-1
- hsa-mir-5008
- hsa-mir-7978
- hsa-mir-4715
- hsa-mir-4731
- hsa-mir-6731
- hsa-mir-3621
- hsa-mir-7152
- hsa-mir-449c
- hsa-mir-6841
- hsa-mir-4257
